progesterone 21-hydroxylase activity
Sus scrofa, Gene Ontology annotations

Catalysis of the reaction: O2 + progesterone + reduced [NADPH--hemoprotein reductase] = 21-hydroxyprogesterone + H+ + H2O + oxidized [NADPH--hemoprotein reductase].

Identifier: GO:0106309
Parent terms: is a steroid 21-monooxygenase activity
Aspect: molecular function
Evidence codes: IEA electronic annotation; ISS sequence or structural similarity

Genes annotated directly (1):
- CYP21A1 (cytochrome P450 family 21 subfamily A member 1): enables, ISS; IEA
